# Waardenburg syndrome

Organism: Mus musculus
Source: Rat Genome Database disease ontology annotations
Evidence codes: IAGP association of genotype and phenotype; ISO sequence orthology

A syndrome characterized by varying degrees of deafness, minor defects in structures arising from the neural crest and pigmentation anomalies of the hair, the skin and/or the iris of both eyes.

Genes annotated directly (8):
- Myo6 (myosin VI): ISO from ClinVar PMID:25741868
- Edn3 (endothelin 3): ISO from ClinVar PMID:25741868
- Pax3 (paired box 3): ISO PMID:12949970; ISO from ClinVar PMID:1349198; ISO from CTD PMID:18553554; 1 more
- Tyr (tyrosinase): ISO from ClinVar PMID:13680365
- Aebp2 (AE binding protein 2): IAGP from MouseDO
- Mitf (melanogenesis associated transcription factor): ISO from ClinVar PMID:30311386; ISO PMID:8589691
- Ednrb (endothelin receptor type B): ISO from ClinVar PMID:25741868; ISO PMID:8634719
- Snai2 (snail family zinc finger 2): IAGP from MouseDO

Further genes annotated to more specific terms (6):
Nrl, Sox10, Kitl, Mpz, Smoc1, Mtfmt

Identifier: DOID:9258
Synonyms: Klein's syndrome; Klein Syndrome; van der Hoeve Halbertsona Waardenburg syndrome; Waardenburg's syndrome; White Forelock (Poliosis) Syndrome with Multiple Congenital Malformations
Parent terms: is a autosomal dominant disease; is a syndrome; is a Multiple Abnormalities
Child terms with annotated genes: ABCD syndrome (1); microphthalmia with limb anomalies (1); PCWH syndrome (2); Waardenburg syndrome type 1 (2); Waardenburg syndrome type 3 (1); Waardenburg Syndrome Type 2 (5); Waardenburg Syndrome Type 4 (3)
